Organism: Homo sapiens
Source: Harmonizome dataset DGIdb Drug Targets 2026
Set type: drug
Association: protein-drug associations by data aggregation and curation
Measurement: association by data aggregation

Genes (24):
CCL7, PYGM, SI, LIF, AFP, LPL, KLK3, PGR, PLAU, GSTP1, NR3C1, GNAS, BDNF, NR1I2, NPSR1, MPHOSPH8, MTOR, DRD1, CBX1, BAZ2B, AR, KDM4A, NFE2L2, EHMT2

Gene list: MIFEPRISTONE
Link: https://dgidb.org/results?searchType=drug&searchTerms=MIFEPRISTONE
